# Tear_gland

Organism: Homo sapiens
Source: Enrichr library Jensen TISSUES
Set type: genes or proteins expressed in a tissue or cell type
Resource: http://tissues.jensenlab.org/

Genes (17):
AQP5 BPIFA2 CD4 CD40LG CD79A CDSN HSPG2 LACRT LCN1 LYZ MYO5C PIP RAB27B RAB3D SPTAN1 SSB TRIM21
